abnormal cecum development
Mus musculus, Mouse Genome Informatics, Mammalian Phenotype annotations of single-gene genotypes

malformation or aberrant differentiation of the large sac at the ileum and large intestine junction

Identifier: MP:0009479
Synonyms: abnormal caecum development
Parent terms: is a abnormal cecum morphology

Genes whose perturbation gives this phenotype (2):
- Fgf10 (fibroblast growth factor 10): Fgf10<tm1Ska>/Fgf10<tm1Ska> PMID:14697353; Fgf10<tm1Wss>/Fgf10<tm1Wss> PMID:16308329
- Fgfr2 (fibroblast growth factor receptor 2): Fgfr2<tm1.1Dsn>/Fgfr2<tm1.1Dsn> PMID:14697353
